Hedgehog production (HH-PRO)
Drosophila melanogaster, FlyBase signaling pathways

Identifier: FBgg0001018
Parent terms: subgroup of Hedgehog signaling pathway (HH-SMO)

Members (2):
- rasp (rasp)
- disp (dispatched)
